k562-cells
Homo sapiens, Harmonizome dataset Phosphosite Textmining Biological Term Annotations

Set type: biological term
Association: protein-biological term associations by occurrence of biological term in abstracts of publications describing phosphosite on protein
Measurement: association by text-mining

Genes (63):
CDC25C BCL2L11 STAT5A JAK2 EGFR ABI1 BRCA1 TOP1 FOXO3 PTPN11 ITGB3 ABL1 HHEX PPP2CA PTPN1 HSF1 PPP3CA ADAM15 ULK1 AKT1 SYK RPS6 CDKN1B CEBPA SPTLC1
EIF2S1 FBXO5 NCF1 MAPK3 ICAM3 CREB1 FLT3 ATM CRKL TOPBP1 ATG13 CDC25A DAB2 BCAM GRB2 CDK1 VAV1 HNRNPC RUNX1 MAPK1 PSMA7 TRIM28 DOK1 MYH9 LY6G6F
CDK2 HOXB7 PTK2B PCBP2 PKM SRC BCR TP53 RUNX3 STAT5B CFLAR CDC37 MCM3
